Organism: Homo sapiens
Source: miEAA, miRPathDB GO Biological process mature

microRNAs (17):
- hsa-miR-34c-5p
- hsa-miR-146a-5p
- hsa-miR-199a-5p
- hsa-miR-203a-3p
- hsa-miR-4670-5p
- hsa-miR-574-3p
- hsa-miR-132-3p
- hsa-miR-449a
- hsa-miR-590-5p
- hsa-miR-663a
- hsa-miR-6814-3p
- hsa-miR-487b-3p
- hsa-miR-218-5p
- hsa-miR-6872-5p
- hsa-miR-27a-3p
- hsa-miR-200b-3p
- hsa-miR-30a-3p

microRNA set: negative regulation of cellular response to growth factor stimulus
